MECOM-23826213-KASUMI-MOUSE
Mus musculus (genes given as human orthologs), Harmonizome dataset ChEA Transcription Factor Binding Site Profiles

Study: PMID:23826213
Set type: transcription factor binding site profile
Association: gene-transcription factor binding site profile associations from low-throughput or high-throughput transcription factor functional studies
Measurement: association by data aggregation

Genes (1790):
ANKRD54, CIROZ, AFF3, RNF115, SLC66A3, FBH1, KLF7, ZBTB18, ARHGAP45, HEG1, RCOR1, TMEM229B, TEX261, RRBP1, GNAT2, NCF1, TXLNG, HAPSTR1, OAT, LY6E, GAS2L1, GPR150, TGIF1, ARF4, SMIM3,
TNS1, SRGN, DIP2B, LIMK2, PCED1A, RNF130, TM6SF1, SLC9A6, C5AR1, NOS1AP, UBXN7, RPS6KA4, ATF6, PTP4A3, RNF19A, B9D2, IER5, CLASP2, DGKA, ETV3, SLC44A2, MGST2, ORAI1, PODNL1, KLF1,
VAMP5, POLM, MIDEAS, ZC3H12B, TBC1D23, SRGAP2, ARL4A, ANGPT1, OSBPL8, PPP1R12C, TENT5C, SPNS2, PIGV, SH2B2, SDCCAG8, SLC19A2, RBM39, IGFBP4, RAB4A, PAQR7, RICTOR, CD86, CAP1, CXCL2, CLEC4D,
TMCC2, JPT2, ARHGEF6, HNRNPF, HAUS3, HTATIP2, TRAPPC6B, TXK, RMDN1, ZNF516, ADCY7, HTR2A, RHOH, ACOD1, APRT, SCOC, B3GNT2, LRP8, SH2D3C, ZBTB24, PTGIR, UBE2W, HMGN5, PPIP5K2, UBE2V1,
TMEM52B, MGME1, MIS18A, TEX30, YWHAG, LFNG, ACAP3, ZNF503, MAK16, VEZF1, PKIG, MYO1G, NUP210, FUT7, MRTFA, ATP8B4, HDAC7, TTC39C, NEDD9, AKT2, CENPN, KMT5A, OXNAD1, C2CD2, BIN3,
SUCO, TSPAN3, ADGRL1, STRADA, VASH1, HPS5, GPR19, ZNF319, WNT10B, PKN1, GRK5, C8orf58, KDM2B, RAP1GDS1, LYZ, PSD4, CARD9, SEC31A, SLC25A37, RASSF3, C5orf63, ADAMTS13, CCDC15, MFSD2B, BEST1,
PKM, TMEM9, USF2, PLEK, RSF1, IL6R, TXNRD3, PML, KCNA3, WDR1, SIT1, ZNF148, ANKHD1, ADGRE5, NLRP6, IFI27L1, HDAC5, CDKN1A, ATP8B2, SP2, PTGER3, RPLP2, PLXDC2, MYCT1, OXCT1,
MOCS1, CLEC10A, PPP6R3, BST1, PTBP3, GPRASP1, TSPAN31, RNF38, LANCL2, IKZF4, PRMT9, UBE4B, CAPG, CKS2, DCK, MIA2, CD200R1, STAU1, FAAP20, LRRFIP1, ELOVL1, GPSM3, BLTP3B, ZNF839, TGFB1,
RAD54L, PSIP1, CCL3, ZNF526, PLAC8, AAMDC, QARS, LY75, PPP1R14B, PPM1J, DDX23, OSBPL11, HMGA1, OBI1, RASGRP4, IFT27, FUCA2, NCOA4, RASSF2, TNFAIP2, MFN1, VPS25, CLN5, EXTL2, NUS1,
CLINT1, OLR1, ZNF691, CALCRL, TCERG1, PEAK1, RAB11B, CYFIP2, GPR55, TRAPPC3, IRAK4, SRF, SLA2, ZFPM1, HK2, CLEC12A, TMEM141, FBXL15, SLC25A25, ILRUN, TAF13, CXCR2, RCN1, GSE1, CPEB2,
CD52, HCST, SLC30A7, TRAPPC9, CISH, HAVCR2, GGT5, ZNF335, C3AR1, ANXA11, RIMBP3, RAB43, UQCRC2, PLD3, RAB3GAP2, ESYT2, SLC39A8, SNUPN, NAA38, ATG16L1, LPXN, GALNT11, DR1, CNR2, PF4,
RAC2, RGS2, HAMP, GFI1B, ANKRD39, AP2A1, BLTP3A, CRLF3, VAT1, MRM1, ADD3, EP300, SYK, PSMA6, ACBD5, NTNG2, ERO1A, SERPINB10, PAWR, SH2B3, PPP1R15A, SLF2, SKAP2, SACK1D, SRD5A3,
REL, OARD1, MAN2C1, NCOR1, PRSS53, CLCN4, SLC34A3, CDC16, PEAR1, HCLS1, COPS9, HSPB9, PHC2, MPL, CD274, SLC7A11, JUNB, ABRACL, MCUB, LGALS9, AKAP8, ZNF790, TNFSF10, ATP11B, SLC1A4,
CHTF8, TMEM258, KCNE3, HAAO, CD151, ST8SIA4, RAP2B, RTKN, EIF4EBP1, ARHGAP15, SYPL1, CCNJL, TSC22D4, PSAT1, RGS14, FAM3C, IFNE, GID8, CLN3, ARHGEF1, INTS15, ZDHHC14, TPCN1, FLNA, PTPN6,
TMOD3, DOK3, IRF7, C11orf71, TSPAN4, VTI1B, PACS2, GNA15, TRIM56, TUT7, INPP5D, CTDP1, ATXN7L1, UNC13A, ZNF217, DNTTIP2, ARL6IP5, UCP2, SOAT2, CD244, CBFB, ITGA4, CD37, PRKAG2, CYP4F2,
GAPDH, PTPN7, SAYSD1, KCNK6, KATNIP, MCFD2, SERPINB2, HSPBAP1, RTF2, TRAPPC10, ATP2C1, BZW2, ETV6, DHRS7B, SENP2, ISY1, FBF1, PRKCSH, TNF, HK1, VAV3, SLC48A1, SMAD7, STARD3NL, KLHL42,
B2M, H4C14, POLR2A, C9orf85, MAP3K20, LENG1, ICAM4, NUP54, RSBN1, PEX2, AACS, MAP4K1, BORCS6, PRKAR2B, GRIA3, ZNHIT1, KRTCAP2, PAFAH1B2, SCAF8, EIF3C, TXNIP, UGCG, AP1M1, NPY5R, RPAIN,
CARM1, KMT5C, ZNF672, MAPKAPK2, STAT1, TKT, INSL6, PBX3, DSCR8, ADCK2, ITM2C, TRIM58, PCLAF, ZPR1, PSMB1, TMEM209, SAMTOR, MIR142, PLXNA4, MYO9B, CPAP, ARHGEF40, ABHD4, TTPAL, ZNF830,
RAP1B, CALHM2, CCDC12, PSEN1, ORAI2, RELL1, XK, BIRC3, FBXO6, CYBA, MYO1C, YARS1, RASA3, RSPRY1, ARFGEF1, UGDH, RPL27, CLN6, UVRAG, TNFSF13B, DUSP6, STAP1, XRCC6, PPP1R16B, IRF5,
KAZALD1, F5, KLHL6, ACOT7, ESYT1, LCP2, ZSCAN21, HDHD3, TSHZ1, NAPSA, TMC8, CYP11A1, DOCK10, PLVAP, ELK4, BET1L, PRKG1, BRI3BP, TMOD1, DNM1L, EBI3, SDHAF1, ALOX5AP, RBBP5, NOL4,
ACAT1, TALDO1, EDC3, SND1, H4C16, BLM, PIAS2, ADAM10, OPA3, PRAMEF8, PBRM1, MEIS2, MPP4, TNFRSF9, CSGALNACT2, CCDC134, HTT, SASH3, SLC15A3, IL18RAP, AS3MT, RSU1, ALDH2, TMEM71, LYST,
PRKCQ, MRO, TMEM150B, BTBD10, DVL2, TMEM64, RCSD1, RBM3, TIMM8B, COQ7, DAGLB, ARL8A, ARHGAP25, RNH1, ITGAM, CDKN1B, MALT1, B4GALNT1, RREB1, NXN, TBC1D15, PSTPIP1, PSMD12, GNG10, ADGRG5,
CSF2RBP1, OAZ2, AP5B1, PRSS58, AP4E1, ST3GAL1, SMAD1, ELOVL5, NEAT1, MYCBP2, BBX, MANBAL, DNAJA3, LIN54, VGLL4, MTMR1, SLC14A1, SPAST, FYN, TOR4A, PTAFR, JUN, JAM2, WDR37, ABHD10,
PPP1CA, BMP1, NRROS, SLC7A7, INTS13, DEF6, GLIPR1, CHCHD5, WASHC4, GPR108, NRM, CCDC97, ING4, LRRC49, PRDM1, GADD45G, WNT6, TRAK2, AKR1E2, GNG2, SIN3A, NPTN, GP5, UNKL, MARS2,
CPD, COASY, ARHGDIA, GABPB1, NRGN, TIMELESS, PLA2G4A, PES1, PARL, PLIN3, CYP4F3, NFYA, TNIK, CHST11, CSF1R, HECTD4, TICAM2, PTPRVP, COX5A, MYH10, LACTB2, LEPROTL1, PIK3C3, ASCL4, ITPRID2,
SHOC2, PARPBP, BTBD19, NLRX1, IVNS1ABP, PLXNB3, LAPTM4A, TRA2A, RABEPK, CCT3, PHLPP1, SLC6A6, VAMP8, VWA5A, AHDC1, RBBP8, NOX1, MTF1, YBX3, RELT, DNLZ, NUCB1, MBD5, MATR3, CLEC4E,
SLC26A9, SRP19, H1-8, CRBN, BTG2, P4HA1, ITGA2B, LTB, WRNIP1, TOMM40, CBL, RAN, VOPP1, RINT1, SLC39A4, SLC68A1, MTM1, FES, ACBD6, CCDC88B, PLEKHA2, ARHGAP31, CTSG, GNGT2, RGS1,
HMG20A, SNCA, SLC24A5, KRI1, PGM2L1, GAS2L3, SHARPIN, TMEM25, ACOT8, SH3BP1, UBE2Q1, SSX2IP, TAC4, NUPR1, MOB1A, DENND4A, TUSC3, P2RY12, NIPAL3, FOXP1, DCLRE1C, PIK3CG, GGCT, ZYG11B, AGPAT5,
TLR6, GAPVD1, SMIM5, CIDEB, EXTL3, RFX3, ECH1, MXI1, UPP1, F2R, TPP2, ICAM1, RUBCNL, NFE2, SAPCD1, AMPD3, INCENP, SPATA31D3, TCP11L1, DEPDC1B, DHX33, OGFRL1, SLC49A3, AFG3L1P, LYSET,
CCDC106, MICU3, NXPE3, SLAIN2, KGD4, DIPK1A, UBLCP1, SRSF1, ZNHIT2, PTS, P2RY14, INO80B, FAM174C, MRE11, CTBP1, BNIP2, KIF22, DNASE1L3, XRCC4, ADCK5, ISCA2, MCM6, P2RX7, SF3A3, RFTN1,
TNFAIP3, D2HGDH, VSIR, ARL15, PACSIN2, DEDD2, RNF149, KIF23, TEDC1, RNF181, C15orf40, ZNF609, TLN1, DPP8, SKP2, MYH9, GFOD1, ACHE, ZFP62, TMEM176B, SCAMP4, IDNK, RNASE4, PIF1, KANK3,
UBE2D1, SIPA1L1, SNX10, CYTH1, EXD2, ADAP1, RPS6KA5, CHMP2B, NWD1, UBR2, RAMAC, SARAF, CENPA, SPN, PHF21A, TIMM10B, C5AR2, TRIM8, AGPAT2, JMY, N4BP2L1, SCD5, CERS5, AFTPH, MYO5A,
CLIC1, BNIP3L, CNNM4, ROGDI, IMPA2, UBXN1, HEATR5A, COPZ1, STIM2, RBP2, CTSL, XYLT1, SYNE1, RAB5B, NAGA, ROCK1, STAT6, PPP3CA, GALNT6, PNKP, ASS1, ODR4, HIRA, ITGB3, MAPK14,
DGKD, SELL, JADE2, ALDH3B1, TMEM41A, PHLDB3, TSLP, EYA2, PDHA1, PTGS1, APBB1IP, MSL2, PDCD4, GLIPR2, UBALD1, IL10, LRP10, DPH3, NCEH1, ZNF574, IRAG2, IL3RA, KAT2B, DET1, KCNAB2,
ACAA2, API5, PDE4DIP, CSRP1, MSN, MYLIP, ITPR2, CSNK1G1, RMC1, NIT2, DAPP1, PRKD2, RECQL, HSPA4L, MICALL2, SCAND1, ABI2, JPT1, MOB3C, OR4E2, RIPK3, FBXO42, VPS13B, PIKFYVE, RIGI,
WWP1, ZMIZ1, MROH1, FKBP1A, RAD52, INTS11, MED7, DCAF12, TSPAN32, KLHDC2, COPS7A, MON1B, SLAMF9, FYRD1, MBNL1, SELENOW, G3BP1, CBFA2T3, GBP3, DUSP2, GBP6, FAM53C, TES, MBOAT7, RUFY4,
UCK2, CDC45, PKD1L3, AFF1, PDCD6IP, VPS16, EIF1B, BCL2L1, TOMM6, DENND2D, VPS37A, NAPEPLD, TSPYL3, STAB1, MTARC2, CMTM3, PDIK1L, LGALS3BP, PDLIM2, RAP1A, NCF2, SPNS1, CREM, TTBK2, SLBP,
DENND1A, PACC1, EIF2AK3, LAMTOR4, PYCARD, WNK1, DENND1C, PTPN22, BTBD9, FAM161B, SMPD1, PRKCD, MEAK7, FRMD4A, LARP1B, TMEM179B, DDIT4, PIP5K1A, WDFY4, RUSC1, PLA2G15, BPTF, FLNB, IFITM3, LCP1,
MIR150, SERTAD1, CNPPD1, DENND5A, SLC36A4, DMWD, ABCA3, DCLRE1B, IPO7, CTPS1, TMEM50B, TBCD, TRIM16, GTPBP4, CEBPD, MOB4, CD84, MPHOSPH8, DMKN, MED17, SMC4, SLC2A9, JDP2, IFT80, NIPSNAP2,
TMEM120B, CAPN10, MFSD12, CD93, CLK3, SLC38A12, PRPF18, WNT11, KAT6B, CLN8, AMPD2, ACYP1, CTSE, NIN, LRWD1, DESI1, PTPRC, RAB5C, TEC, SHMT2, TNFRSF1A, NLRC4, INPP4A, FHL3, SLCO4C1,
RALB, ANXA3, HMGB3, TNRC18, SLC43A1, B4GALT1, SNAP23, TEX26, ACBD4, CD24, PITHD1, C1orf21, SCARB1, NFKB2, PCYOX1L, WBP1, PAXX, CXCL3, UNC119, INPP1, PIK3CB, MTCL2, NCKAP1L, IL2RG, TNK2,
UBXN4, PRR13, HNRNPC, NKG7, PIGY, NOL6, ZNF687, DGKG, P2RX1, CPNE2, ARPC5L, FKBP1B, TMEM154, INTS12, IGSF6, GDPD1, ZFP1, ATP6V0A2, BAZ2A, HEMGN, SCARNA2, SLC25A24, SIGLEC10, SPCS3, SMARCA4,
LYL1, HIVEP2, DBNL, MYO1H, CSF2RB, SOCS1, GAB3, CXXC1, MFNG, HRC, LRIG2, NFE2L1, FAM110A, ENTPD5, RIPOR2, SYNJ2, NRBP1, NCF4, MARK2, TOPBP1, RNU11, SIRPA, CNIH4, MRPL47, NFKBIA,
FERMT3, ZNF560, FBXO7, FCGR2B, AGFG1, SLC9A1, TCN2, FAR1, SGSH, EMD, TNFRSF13B, MAP3K5, STK10, RNF145, ATAD2, S1PR2, ERLIN1, NKTR, PPP1R15B, ZNF385A, CDK9, SAMSN1, DTWD1, ASXL1, DNAJB4,
PGLS, PCK2, FGF11, REXO1, FLT3LG, XPO1, HIPK2, TUBB, RASGRP2, INTS1, AP4B1, TMCO1, SLC29A2, TARS3, MOB2, TK2, MINDY1, F2RL2, GBX2, TRIM65, LUC7L, CLSTN3, IL12A, MECOM, EIF4E2,
LPCAT3, GOLM1, RUNX3, RRAGA, WASF2, SLC17A4, STT3A, IMPDH1, LNX2, SHOX2, PDCD10, FEM1B, PHETA2, POPDC2, CCDC88C, HNRNPR, SPHK2, C19orf38, NIPA1, TUBA1C, RBMX, CDC14A, POLD3, PXK, OTOS,
WDR75, MOB3A, ACTR10, SELENOM, BTK, TMEM40, KCTD21, ITGAL, RNF41, MGST3, IL10RA, ITPRIP, KLHL18, IL1B, TOP2B, MTHFD1L, PREB, POLR2H, POLK, ZNF740, ACAP2, CCP110, PROX1, B4GALT7, LMNA,
VIPAS39, CIAO2A, CENPW, TIA1, NECAP2, MLLT11, MNT, GAS7, SLC33A2, PDZD8, ATP2B1, TESC, RAB5IF, FTH1, MIR223, PRKAG1, ANGPTL4, TEFM, UBR4, DCTN2, ESRRA, NFATC1, CAST, KEAP1, GP9,
PYGL, FLI1, FERRY3, TAOK2, KPNA4, CCM2, SMIM14, SLC25A30, CERK, WDHD1, HSD17B11, TREML1, SLAMF1, CCDC77, CLASP1, OCRL, PALM2AKAP2, UAP1L1, RBM43, CCDC181, MED4, PEX11B, KRR1, MOAP1, TMEM59,
NDUFA6, SGSM3, GLRX, UBXN8, PAM16, GPR174, DHRS7, LTO1, KDM5C, B3GNT7, GNE, MCL1, LRRC25, FBXO36, DYNC1H1, ZNF426, CAPZA1, SLC18A2, PGLYRP1, DDX21, SLAIN1, H4C9, RGS7BP, TMEM273, NUP155,
SERBP1, FKBP15, RRAGB, MINDY2, CCDC28B, MRPL52, ZNRF1, RILPL1, MC1R, ST7, SSH1, NRDC, CNBD2, MYBL2, METTL6, RANBP10, VPS26B, NGDN, CCPG1, LSM14A, CEP350, SETD7, ARAF, ITGB7, GET4,
CEP295, GRK4, PDP2, TBC1D13, PIGM, ITSN2, BID, NYAP1, SLC37A1, FBXO33, NSUN4, LIX1L, ESCO1, SPAG9, FBXO28, PIK3IP1, P2RX3, LIMS1, SLC25A35, TUBB6, C11orf58, PRDX1, TMEM63A, ANXA2, PFKP,
PIK3CD, PLEC, PAQR8, SETD1A, RPL14, ARID3A, BACH1, MUS81, ARAP1, MAPK1IP1L, CSF3R, FCGR1A, DCAF7, CYP4X1, PECAM1, POU4F2, TATDN2, CSTF3, LRP12, TIMMDC1, KDELR2, AGAP1, ASL, SIGLEC5, C1orf162,
CEP20, KMT2A, BCO2, TANK, APPL2, CDC42EP2, SNX3, ADAMTS3, PRTN3, ALG10B, PGF, VPS33B, SETDB1, DUSP19, EIF2AK1, IKBKE, HEXIM1, NUAK2, FCGR2A, ARHGAP26, TRIM33, MAPK9, CCDC157, ELMO1, NOMO1,
RFX1, PLCL2, NSD3, ENTPD4, C16orf54, UNC13D, ATP2A2, MYL6, SAP30, CCNY, PPAN, RRM2, NAE1, KLRD1, MYO1F, RGS18, TRAFD1, PGAM1, TGM1, PSMC2, PDE6D, ANKFY1, TNFSF14, GOLIM4, MYO9A,
NDUFAF6, DERL1, FCN1, HYCC2, SLC35H1, GP1BA, TDG, SMAP1, ZNHIT6, RARS1, RRP8, INAVA, KCNQ5, DIDO1, PI16, KCNK5, PTPRN, BRAF, B4GALT4, ZEB2, G3BP2, TIMM29, ARHGAP9, RMI2, BTF3L4,
NAIP, PEX26, GNB1L, OVGP1, CORO1A, MICAL1, CD69, SPNS3, SLC46A3, SNORD17, CD160, ARHGAP30, KRIT1, LY6G5B, TNFRSF21, LDHA, TCEA2, UBASH3A, FAM107B, SCAMP2, AKNA, R3HCC1L, HACD3, DCUN1D2, ADAM17,
PRRC2B, IER2, GLS, CCDC191, GPR132, ZNF143, SLC35E2A, ABCD4, GCNT2, TOMM20L, CNPY3, TLR2, CAB39L, GOT2, ATP2A3, DGKZ, BORCS7, MTDH, H2BP2, IRF2BP2, PLEKHO2, HELQ, SIRAL1, UBN1, BAZ1B,
TMEM217, SOS2, PTPRS, MRPS16, AMBRA1, ATP5F1B, PGGHG, EVI5L, MIR33A, MEF2A, SLMAP, MTUS1, WDR44, POLI, LAPTM5, CLEC7A, NUCB2, POLD4, MAX, AFG1L, ECT2, ACTR3, STXBP5, RAB8B, SFT2D2,
ODAD4, FBXO38, VKORC1L1, DNAJC10, LILRB4, CCRL2, ATM, NT5C3A, EXOSC4, CREG1, NDRG1, ADD1, WDR13, ZNF710, NADK, TOMM5, CD82, CGAS, GPR18, TMEM140, S100A10, SCARNA13, OSBPL2, AREL1, RNF166,
MORC3, VPS26C, CYRIB, RNF125, OSM, ABCC5, CDK8, BRD9, PER2, FBXL14, PCNX4, PIK3R6, SLC38A1, RPE, TMED5, TOP3B, ERICH1, ENTPD7, GIPR, PSPH, DNM2, MATN1, ARPC5, ZC3HAV1, CRLF2,
CSDE1, LMO2, UBE2F, RNASE6, TRIM11, P2RX4, PBXIP1, ASAH1, ZFR, PCYT1B, DOK2, PTGER4, CDK14, SNAP29, LITAF, MSTO1, GPR84, ATP6V0A1, TEX2, WWP2, RAPGEF6, THAP1, DCTN6, SIGMAR1, LTB4R,
ST14, TUBA1A, PPP1R18, RPS20, SLC2A6, ACSL5, NFATC2IP, SARS1, TAOK3, EAF1, PPM1L, CARS1, GATD1, FURIN, MOCOS, VIM, ALG12, CC2D1B, CUTC, CD53, TOGARAM1, SEPHS2, FKBP7, EVI2B, CDK19,
MARS1, RAB27A, IL6, SPACA9, TBC1D1, MUC20, TPRKB, TMEM198B, AIFM2, EML4, SRP9, MCMBP, CYREN, RALY, EDEM2, RGL2, CARD19, B4GALT3, RIT1, ARL6IP1, CERS6, USP18, EXOC3, ARHGAP4, ACSL4,
DLST, RFFL, SLC9A9, APH1A, PIP4K2A, PCDH7, ZNF622, P2RY1, HNRNPL, RABGEF1, ZDHHC15, RNF13, MACIR, ZNF91, SLC9A8, PMF1, ASB1, TFR2, HERPUD1, ZSWIM3, BACC1, UACA, TMX1, LIG4, RPS27L,
CCNDBP1, SLC45A4, SMARCA2, ZFYVE16, IFIH1, SLA, FLCN, HBP1, SQOR, SLFN5, SIAH2, STX7, LRMDA, STIMATE, VCAN, CLIP1, PFN3, DPF2, PRR7, ZBTB5, PROKR1, OSTM1, STAT5A, MED22, L1CAM,
MBNL2, THY1, ZNF704, CSK, ATP6V1D, ID1, KIFC3, LDLRAD4, PPIF, DOHH, ITPK1, NFKBIL1, RPL39, VEGFA, PLET1, RAB11A, TRIB1, FRYL, TRIM35, CD180, SEC14L2, LBH, LY96, ZNF451, NRBP2,
ASIC4, AQP9, THAP6, GPR162, JPX, YWHAZ, ERCC6, F11R, SLC12A6, BORCS5, RDH12, PRDX6, FGL2, CCT7, PRADC1, TRRAP, RPP14, GMFG, JMJD1C, IL40, VAMP4, ALKBH6, DDB1, CASP2, GTPBP8,
TIPE2, VPS13C, AMER1, SEC11C, GFM1, F2RL3, EGFL7, EDEM1, TEF, GTF2B, SP1, NFU1, GRPEL1, TNFRSF14, CHKB, ZBTB41, TTLL10, CILK1, ARRB2, GET3, RNASEL, DNAJB6, SYF2, PINX1, RPL7L1,
NAP1L3, MRI1, UBA7, MEX3B, KIAA0930, IPMK, TLE3, NFKBID, PPP2R5A, SGK1, TRABD, LSM6, ITGB2, SUGP1, RHOG, FOSL2, ZNF592, TWF2, ZNF169, PFAS, ANP32E, ATP8A1, TOM1L2, RASAL1, SLC8B1,
EBAG9, INTS9, TXN2, NUDT3, ARMCX1, SRXN1, PLEKHO1, CLTB, IL21R, OSBP, GBF1, CEACAM1, TKFC, ARHGDIB, CTSC, CDC42EP1, TSPO, FCER1G, ARID5A, MOSPD3, F10, TAB2, ANKRD44, HS6ST1, LAIR1,
MCTP2, RTN4, PARP16, ADGRG1, ARL11, LRCH4, FLAD1, NOXRED1, TIAM1, DENND4B, GPD2, FGD3, PYCR2, C1orf54, STIP1
